ZNF883 (zinc finger protein 883)
Homo sapiens, ChEA3 tissue library, innate immunity

Content: genes co-expressed with the factor in samples of this tissue

Co-expressed genes (300):
FGF10, CNGA3, ZNF385B, TRPC3, CTD-2102P23.1, CICP7, TOMM20P4, MSMP, CCDC33, GOLGA8G, RP11-335F8.2, RP11-320P11.1, RP11-78F17.3, BUD13P1, TAS2R50, RP11-115M14.1, RP11-162I7.2, ACNATP, UNGP3, OR5C1, RP11-388G3.1, RP11-712B9.5, RP11-662B19.1, MED28P7, CTD-2290P7.1,
IGHV1-18, ATP6V0CP3, BRI3P1, RP11-252A24.8, SLC38A8, RP11-68I18.2, RP11-362I1.2, AC114812.9, CH17-39B16.5, RP11-294C11.5, AL022578.1, DEFB108B, TRIM80P, AC004980.10, RP11-727A23.8, ZNF415P1, HMGN2P19, RP11-1H15.1, RP11-113A11.1, HNRNPA3P7, RP11-754I20.3, IGLV2-14, ZNF300P1, RP11-732A19.1, CTD-2158P22.1,
AC096921.2, PRKCZ, LMO7DN, ADH7, EIF4BP5, AC017035.2, RPS3P7, ZFP62, GTF2IP14, ZNF98, RPL21P129, FXYD7, RP13-488H8.1, RPSAP21, HMGN2P20, UBA52P6, BACH2, ALKAL2, RP11-429P3.2, RP11-796G6.1, LGALS9DP, ST13P4, FAM90A2P, UGT2B4, ARMCX2,
CCT7P1, IGHV5-78, RPS3AP39, RP11-7G12.1, RPL36AP26, SPDYE17, HNRNPA3P15, AC011933.2, ZBED8L, SLC13A4, CSNK1G2P1, TRO, GOLGA8F, SLC25A22, AZGP1, RP11-266K4.1, MRPS18AP1, FBLN7, PRR5-ARHGAP8, LDOC1, CH17-39B16.1, PLA2G6, SH3BGR, ISL1, OR10V3P,
RP11-218F4.2, RP11-98J23.2, ANKRD46, AC016142.1, AC104981.1, AL133335.1, IGHV1-69, AC073465.3, RPSAP39, RP11-536C10.12, SLC25A24P1, CPLX4, RAD51L3-RFFL, IGLL5, RP11-183G22.1, AC096582.9, RPS10P16, USP44, PHLPP1, KLHL14, CLCC1, SMPD4P1, YTHDF2P1, ST13P6, RP11-638I8.1,
CLCN3P1, CTC-308K20.3, COL9A3, METTL14, RP11-193E15.4, PRELID2, BMS1P22, ZSWIM9, RP11-389O22.5, ZNF738, ABLIM1, MMUT, PCDHGA9, TSLIG3B, ODAD2, RPS18P6, SNX29P2, PSAPL1, SUMO1P4, RPSAP54, BLCAP, TNFRSF19, BOLA2P2, SNTG2, DIP2C,
CDC42P1, SH3GL3, RPS26P3, PCSK1, KCTD1, SPIN2A, IFT88, RPL7AP4, ZKSCAN8, AC016582.2, AC109829.2, SLC25A1P5, RP4-612B18.1, AL137860.1, PPIAL4C, C14orf93, LNX1, EPCAM, SHPRH, MGAT5B, CNPY1, SS18, GYG2, RPL3P1, SULT1C4,
TCEA3, S100PBP, GLCE, OTUD7A, CAMK2D, NCBP2, OSCP1, RP11-592N21.1, APLN, SUN1, PCDHB16, RPS4XP13, CLCN3, SCN3A, AASS, RP11-146N23.1, GLCCI1, RAD18, RAD17, QSOX2, MPPED2, IGLC1, SLITRK1, RP11-104D3.2, DAB1,
ZFP30, P3H4, PCDH15, CHRDL1, CIBAR1, CC2D2A, DNAI2, UPRT, AC015922.5, BICD1, SRCIN1, NFIA, RPSAP4, ST13P19, PLEKHG1, MRPS14, SCN2A, PRRG2, ZBED8, ZG16, TLCD3B, FBXO21, MAGI1, RP1-278E11.3, RGS17,
TSC2, VAPB, STK36, PCSK4, CNTN4, TP53BP1, CECR2, ZFHX4, RP11-122G18.7, XPR1, UPF3A, FSD1, RHOJ, EBF1, ARHGEF9, TMEM35A, HLTF, OGA, SMO, TENM4, ISLR2, FMN2, ZNF770, PREX2, USP47,
SOCS7, RP11-477G18.1, RP11-407P2.1, JAM2, FRRS1L, AP2B1, MAPK10, GRIA3, WASF3, ABAT, NEO1, LARP6, RIMKLB, TTLL7, CNTNAP3B, PPP2R2B, RAB3B, SEPTIN2, DZIP3, NAP1L1, NOVA1, AP3B2, FAM171A1, NMNAT2, SLC2A10,
CLSTN3, SRGAP3, ZIC3, EEF1A2, FAT3, GRIA4, MEX3A, ABCB4, WNK2, FBXO11, INSYN1, DOK6, RPS6P25, PNMA2, CASC3, CXADR, ROBO1, DCLK2, ZNF385D, PODXL2, EDC3, BRD3OS, ENOPH1, DZIP1, ZNF423
